# Hermansky-Pudlak syndrome 1

Organism: Homo sapiens
Source: Alliance of Genome Resources disease annotations
Evidence codes: IAGP association of genotype and phenotype; IEA electronic annotation

A Hermansky-Pudlak syndrome that has material basis in homozygous or compound heterozygous mutation in the HPS1 gene on chromosome 10q24.

Associated genes (3):
- RAB27A (RAB27A, member RAS oncogene family): implicated via orthology, IEA based on Rab27a (Mmu)
- HPS1 (HPS1 biogenesis of lysosomal organelles complex 3 subunit 1): implicated via orthology, IEA based on Hps1 (Mmu) | implicated, IAGP PMID:8896559; IAGP
- AP3D1 (adaptor related protein complex 3 subunit delta 1): implicated via orthology, IEA based on Ap3d1 (Mmu)

Identifier: DOID:0060539
Synonyms: albinism with hemorrhagic diathesis and pigmented reticuloendothelial cells; delta storage pool disease; HPS1; HPS1-RELATED CONDITION
Parent terms: is a Hermansky-Pudlak syndrome; is a Albinism
